CLGN (Homo sapiens): relations recorded in curated interaction databases

CLGN interacts with A4GALT (BioGRID) [PMID 33961781]; A4GNT (BioGRID) [PMID 33961781]; ABCA2 (BioGRID) [PMID 33961781]; ABCC1 (BioGRID) [PMID 26344197]; ABCC5 (BioGRID) [PMID 33961781]; ACP3 (BioGRID) [PMID 28675297]; ACP5 (BioGRID) [PMID 27432908]; ADAM1A (BioGRID) [PMID 11784061]; ADAM2 (BioGRID/HPRD) [PMID 11784061]; ADCY9 (BioGRID) [PMID 33961781]; ADRB2 (BioGRID) [PMID 23798571]; ALDH3B2 (BioGRID) [PMID 26186194]; ALG9 (BioGRID) [PMID 33961781]; AMIGO1 (BioGRID) [PMID 33961781]; AMIGO3 (BioGRID) [PMID 33961781]; ANO6 (BioGRID) [PMID 33961781]; APLNR (BioGRID) [PMID 11784061]; APMAP (BioGRID) [PMID 26344197]; APOM (BioGRID) [PMID 33961781]; ARSA (BioGRID) [PMID 33961781]; ARSB (BioGRID) [PMID 33961781]; ARSK (BioGRID) [PMID 33961781]; ATF6B (BioGRID) [PMID 33961781]; ATP1B2 (BioGRID) [PMID 33961781]; ATP2A1 (BioGRID) [PMID 34079125].
CLGN interacts with ATP2B1 (BioGRID) [PMID 26344197]; ATP2B3 (BioGRID) [PMID 26344197]; ATP2B4 (BioGRID) [PMID 26344197]; ATP6AP1 (BioGRID) [PMID 33961781]; ATP6AP2 (BioGRID) [PMID 33961781]; B2M (IntAct) [PMID 28169297]; B3GNT3 (BioGRID) [PMID 33961781]; BCAP31 (BioGRID) [PMID 34079125]; BRINP2 (BioGRID) [PMID 33961781]; BSG (BioGRID) [PMID 34709727]; CA9 (BioGRID) [PMID 28692057]; CACNA2D1 (BioGRID) [PMID 33961781]; CACNA2D2 (BioGRID) [PMID 33961781]; CALU (BioGRID) [PMID 26344197]; CANX (IntAct/BioGRID) [PMID 29568061, 35271311]; CCDC6 (BioGRID) [PMID 36736316]; CCNF (BioGRID) [PMID 36114006]; CD276 (BioGRID) [PMID 33961781]; CD3D (BioGRID) [PMID 33961781]; CD63 (BioGRID) [PMID 33961781]; CEMIP2 (BioGRID) [PMID 33961781]; CFTR (IntAct) [PMID 36012204]; CHRNA3 (BioGRID) [PMID 33961781]; CHRNA5 (BioGRID) [PMID 33961781]; CHST12 (BioGRID) [PMID 33961781].
CLGN interacts with CHST8 (BioGRID) [PMID 33961781]; CIT (BioGRID) [PMID 31586073]; CLEC2B (BioGRID) [PMID 33961781]; CLEC4C (BioGRID) [PMID 33961781]; CLEC4D (BioGRID) [PMID 34709727]; CLEC4E (BioGRID) [PMID 33961781, 34709727]; CLN5 (BioGRID) [PMID 23464991]; CLPTM1 (BioGRID) [PMID 33961781]; CNR2 (IntAct/BioGRID) [PMID 31616248]; CNTNAP1 (BioGRID) [PMID 33961781]; COLEC12 (BioGRID) [PMID 33961781]; CTSL (BioGRID) [PMID 34709727]; CTSS (BioGRID) [PMID 34709727]; CUL3 (BioGRID) [PMID 35563538]; DNAJA1 (BioGRID) [PMID 26344197]; DPEP2 (BioGRID) [PMID 33961781]; DPP4 (BioGRID) [PMID 34709727]; DPY19L4 (BioGRID) [PMID 33961781]; ECE1 (BioGRID) [PMID 33961781]; ECEL1 (BioGRID) [PMID 33961781]; ENPP1 (BioGRID) [PMID 33961781]; ENPP4 (BioGRID) [PMID 33961781]; ENTPD2 (BioGRID) [PMID 33961781]; EPRS1 (BioGRID) [PMID 26344197]; ERBB2 (IntAct/BioGRID) [PMID 35384245].
CLGN interacts with ERBB3 (IntAct/BioGRID) [PMID 35384245]; FADS2 (IntAct/BioGRID) [PMID 30021884]; FAM187B (BioGRID) [PMID 26186194]; FBXL4 (BioGRID) [PMID 24035498]; FCGR3B (BioGRID) [PMID 33961781]; FGFR1 (IntAct/BioGRID) [PMID 35384245]; FLT3 (IntAct/BioGRID) [PMID 32707033]; FLT4 (IntAct/BioGRID) [PMID 35384245]; FOXRED2 (BioGRID) [PMID 33961781]; GAA (BioGRID) [PMID 33961781]; GALNS (BioGRID) [PMID 33961781]; GCNT1 (BioGRID) [PMID 33961781]; GCNT2 (BioGRID) [PMID 33961781]; GDE1 (IntAct/BioGRID) [PMID 21988832]; GJD3 (BioGRID) [PMID 34079125]; GML (BioGRID) [PMID 33961781]; GPC3 (BioGRID) [PMID 33961781]; GXYLT1 (BioGRID) [PMID 33961781]; HLA-DMB (BioGRID) [PMID 33961781]; HMGCR (BioGRID) [PMID 33961781]; HSCB (IntAct/BioGRID) [PMID 28380382]; HSD17B11 (BioGRID) [PMID 34079125]; HSP90B1 (BioGRID) [PMID 26344197]; HYAL1 (BioGRID) [PMID 33961781]; HYAL2 (BioGRID) [PMID 33961781].
CLGN interacts with HYAL3 (BioGRID) [PMID 33961781]; IGF1R (IntAct/BioGRID) [PMID 35384245]; IGSF8 (BioGRID) [PMID 33961781]; IL6ST (BioGRID) [PMID 33961781]; INSR (IntAct/BioGRID) [PMID 35384245]; ITGA7 (BioGRID) [PMID 33961781]; ITLN1 (BioGRID) [PMID 33961781]; KCNK3 (IntAct) [PMID 36012204]; KDM4D (IntAct/BioGRID) [PMID 24981860]; KDSR (BioGRID) [PMID 26344197]; KIF14 (BioGRID) [PMID 31586073]; KLRB1 (BioGRID) [PMID 33961781]; KLRC1 (BioGRID) [PMID 33961781]; KLRC2 (BioGRID) [PMID 33961781]; KLRD1 (BioGRID) [PMID 33961781]; KPNA3 (BioGRID) [PMID 26344197]; KPNA4 (BioGRID) [PMID 26344197]; LACTB (BioGRID) [PMID 11784061]; LAMP2 (BioGRID) [PMID 34079125]; LDLRAD1 (BioGRID) [PMID 33961781]; LGALS9 (BioGRID) [PMID 31995728]; LINC00839 (BioGRID) [PMID 30631154]; LIPA (BioGRID) [PMID 33961781]; LMBR1L (BioGRID) [PMID 31073040]; LMLN (BioGRID) [PMID 33961781].
CLGN interacts with LNPEP (BioGRID) [PMID 33961781]; LRIG1 (BioGRID) [PMID 33961781]; LRIG3 (BioGRID) [PMID 33961781]; LRRC59 (BioGRID) [PMID 34079125]; LRRC8A (BioGRID) [PMID 33961781]; LYZL6 (BioGRID) [PMID 33961781]; MAN2A2 (BioGRID) [PMID 33961781]; MAN2B2 (BioGRID) [PMID 33961781]; MBTPS1 (BioGRID) [PMID 33961781]; MET (BioGRID) [PMID 33961781]; MPZL1 (BioGRID) [PMID 33961781]; MYC (BIND) [PMID 12808131]; NAGLU (BioGRID) [PMID 33961781]; NAXD (BioGRID) [PMID 33961781]; NCEH1 (BioGRID) [PMID 33961781]; NDST2 (BioGRID) [PMID 33961781]; NPC1 (BioGRID) [PMID 33961781]; NTRK1 (BioGRID) [PMID 25921289]; NTRK3 (IntAct/BioGRID) [PMID 35384245]; OGFOD3 (BioGRID) [PMID 26186194, 33961781]; OTULINL (BioGRID) [PMID 31056421]; P2RY6 (IntAct/BioGRID) [PMID 30833792]; PCM1 (BioGRID) [PMID 36736316]; PCSK9 (BioGRID) [PMID 23085658]; PCYOX1L (BioGRID) [PMID 33961781].
CLGN interacts with PGAP1 (BioGRID) [PMID 33961781]; PHB1 (BioGRID) [PMID 27025967]; PIEZO1 (BioGRID) [PMID 33961781]; PIGN (BioGRID) [PMID 33961781]; PKD2 (BioGRID) [PMID 33961781]; PLD3 (BioGRID) [PMID 35007762]; PLD6 (BioGRID) [PMID 35007762]; PLTP (BioGRID) [PMID 26186194, 33961781]; POGLUT1 (BioGRID) [PMID 33961781]; POMK (IntAct/BioGRID) [PMID 32707033]; POMT2 (BioGRID) [PMID 33961781]; PPT1 (BioGRID) [PMID 26217791]; PRELP (BioGRID) [PMID 33961781]; PTCH1 (BioGRID) [PMID 33961781]; PTPRO (BioGRID) [PMID 28675297]; PTPRU (BioGRID) [PMID 28675297, 33961781]; RAB1A (BioGRID) [PMID 26344197]; RAMP3 (BioGRID) [PMID 33961781]; RCN1 (BioGRID) [PMID 26344197]; RET (BioGRID) [PMID 36736316]; ROR1 (IntAct/BioGRID) [PMID 35384245]; ROR2 (IntAct/BioGRID) [PMID 35384245]; RPN1 (BioGRID) [PMID 26344197, 32788342, 34079125]; RPN2 (BioGRID) [PMID 26344197, 34079125]; RPS5 (BioGRID) [PMID 26344197].
CLGN interacts with SARM1 (BioGRID) [PMID 21903422]; SCARB1 (BioGRID) [PMID 33961781]; SCARB2 (BioGRID) [PMID 33961781]; SEC61A1 (BioGRID) [PMID 26344197]; SEC61B (BioGRID) [PMID 32788342, 34079125, 35271311]; SEC62 (BioGRID) [PMID 34079125]; SEL1L3 (BioGRID) [PMID 33961781]; SLC12A2 (BioGRID) [PMID 33961781]; SLC12A4 (BioGRID) [PMID 33961781]; SLC12A6 (BioGRID) [PMID 33961781]; SLC12A7 (BioGRID) [PMID 33961781]; SLC15A3 (IntAct/BioGRID) [PMID 30833792]; SLC15A4 (IntAct) [PMID 32433612]; SLC22A5 (BioGRID) [PMID 33961781]; SLC22A9 (BioGRID) [PMID 33961781]; SLC30A1 (BioGRID) [PMID 33961781]; SLC44A5 (BioGRID) [PMID 33961781]; SLC4A2 (BioGRID) [PMID 33961781]; SLC9A6 (BioGRID) [PMID 33961781]; SLCO4C1 (BioGRID) [PMID 33961781]; SMO (BioGRID) [PMID 33961781]; SMPD1 (BioGRID) [PMID 33961781]; SPPL2B (BioGRID) [PMID 33961781]; SPRING1 (BioGRID) [PMID 33961781]; SSR1 (BioGRID) [PMID 34079125].
CLGN interacts with ST3GAL5 (BioGRID) [PMID 33961781]; ST3GAL6 (BioGRID) [PMID 33961781]; ST7 (BioGRID) [PMID 29395067]; ST8SIA5 (BioGRID) [PMID 33961781]; SYNE3 (BioGRID) [PMID 34079125]; TAFAZZIN (BioGRID) [PMID 33961781]; TCTN2 (IntAct/BioGRID) [PMID 26638075, 27173435, 33961781]; TCTN3 (IntAct/BioGRID) [PMID 26638075]; TGOLN2 (BioGRID) [PMID 35696571]; TLR9 (IntAct/BioGRID) [PMID 21903422]; TMEM219 (BioGRID) [PMID 33961781]; TMEM237 (BioGRID) [PMID 33961781]; TMEM30A (BioGRID) [PMID 33961781]; TMEM67 (BioGRID) [PMID 33961781]; TMEM95 (BioGRID) [PMID 33961781]; TMPO (BioGRID) [PMID 28902428]; TMPRSS11B (BioGRID) [PMID 33961781, 34709727]; TMPRSS2 (BioGRID) [PMID 34709727]; TMPRSS4 (BioGRID) [PMID 34709727]; TMPRSS5 (BioGRID) [PMID 33961781]; TMTC4 (BioGRID) [PMID 33961781]; TNFSF14 (BioGRID) [PMID 33961781]; TOR1A (BioGRID) [PMID 33961781]; TOR1AIP1 (BioGRID) [PMID 33961781]; TOR1B (BioGRID) [PMID 33961781].
CLGN interacts with TOR3A (BioGRID) [PMID 33961781]; TSPAN3 (BioGRID) [PMID 33961781]; TTYH3 (BioGRID) [PMID 33961781]; TXNDC15 (BioGRID) [PMID 33961781]; TYRO3 (IntAct/BioGRID) [PMID 35384245]; UGT1A7 (BioGRID) [PMID 33961781]; UGT8 (BioGRID) [PMID 33961781]; UNC93B1 (IntAct/BioGRID) [PMID 30833792]; UST (BioGRID) [PMID 33961781]; VCP (BioGRID) [PMID 26344197]; WFS1 (BioGRID) [PMID 33961781]; XK (IntAct/BioGRID) [PMID 21988832]; ZRANB1 (BioGRID) [PMID 35944360].